GO term: NF-kappaB binding
Species: Xenopus tropicalis
Database: Gene Ontology annotations
Description: Binding to NF-kappaB, a transcription factor for eukaryotic RNA polymerase II promoters.
Identifier: GO:0051059
Parent terms: is a RNA polymerase II-specific DNA-binding transcription factor binding
Aspect: molecular function
Evidence codes: IBA biological aspect of ancestor

Genes annotated directly: enables, IBA (8):
ankrd42, bcl10, bcl3, commd6, commd7, faf1, nfkbia, nfkbie
